PaCaDD-137
Homo sapiens, Enrichr library DepMap WG CRISPR Screens Broad CellLines 2019

Set type: genes whose CRISPR knockout reduces the fitness of a cancer cell line
Resource: https://depmap.org/

Genes (313):
ABCG1, ABHD17A, ABT1, ACD, ACOT12, ACSL3, ACTG1, ADNP, AGBL4, ALG6, ANKRD11, ARHGEF7, ARID1B, ARID2, ARID3A, ARMC5, ARSB, ASH2L, ATF1, ATN1, ATP2B1, ATP5F1A, ATP5PB, BAMBI, BBLN,
BET1, BOLA2, BPNT1, BRAT1, BRPF1, C12orf56, C8orf33, CA5A, CAMLG, CARM1, CASC3, CCDC102A, CCDC144NL, CCP110, CD2BP2, CDK13, CDK4, CEP135, CEP295, CEP97, CHLSN, CHTOP, COQ5, COQ7, COX11,
COXFA4, CPAP, CR1L, CSDE1, CST3, CTBP2, CTC1, CXCL1, CYB5R4, CYP4F11, DCAF4, DCAF6, DDN, DDRGK1, DDX19B, DDX28, DET1, DNAJA1, DNAJC21, DPPA3, DPY30, EAF1, EGLN2, ELP4, ERBB2,
ERCC4, FABP5, FBN3, FEM1A, FIGNL1, FITM2, FKBP1A, FOXC2, GABPB2, GATC, GGNBP2, GLRX3, GNAQ, GOLGA2, GOLGA6B, GOLGA8R, GTF2H2, GTF3C3, GTPBP10, H1-4, H2AC18, H2BC15, H2BC21, H2BC3, HAX1,
HHEX, HNF1B, HSD3B1, IER3IP1, IFNLR1, INS, INTS12, IRF2BP2, IRS2, ITGAV, KAT7, KBTBD2, KCNK4, KCTD10, KDM1A, KHSRP, KIAA1143, KIF18B, KLF5, KMT5A, KNTC1, KRAS, KRTAP10-9, KRTAP19-3, KRTAP4-7,
KRTAP5-9, LCE1E, LCMT1, LEMD3, LIG1, LIMS1, LINC02875, LSM10, LTBP3, MALSU1, MAPRE1, MARK2, MBD3L2, MDM2, MEAF6, MED31, METTL23, MEX3A, MGAT1, MIB1, MICOS13, MOK, MPHOSPH6, MPRIP, MRM2,
MRM3, MRPL1, MRPL23, MRPL24, MRPL30, MRPL37, MRPL42, MRPL44, MRPL51, MSRB1, MT2A, MTERF4, MTRFR, MZF1, NAA40, NAGLU, NAPRT, NDUFA9, NDUFAF7, NDUFB3, NDUFB9, NDUFS1, NDUFS3, NDUFS8, NEMF,
NEUROG3, NF2, NFYA, NKX2-5, NME6, NR2F2, NRDC, NSD1, NSUN4, NUFIP1, OGA, OGDH, OR1E2, OR2A1, OR4N2, OR6C6, OR7G2, OR8A1, OST4, OVCA2, PACS2, PALB2, PARD6B, PARN, PARP10,
PCNT, PCNX3, PDCD6IP, PDE6B, PDS5A, PEF1, PGBD2, PIGH, PLEKHN1, PNISR, POLE3, POLQ, POLR1G, PPM1D, PPME1, PPP6R3, PRR22, PSAT1, PSD4, PSMD9, PSME2, PTAR1, PTGES3, PTMA, PXN,
PYURF, RAB18, RABL2B, RAC3, RBM34, RBM4, RBPJ, REXO2, RFC1, RFFL, RFPL4A, RMND1, RNASEH2A, RPL13A, RPS10, RPUSD3, RPUSD4, RSPH10B2, RXRA, SCNM1, SDF2L1, SELENOW, SET, SETD5, SIVA1,
SLBP, SLC16A5, SLC25A28, SLC27A5, SLC4A5, SMARCA4, SMUG1, SNRPB2, SOX4, SOX9, SP2, SPG21, STAMBP, STX4, STXBP3, SUDS3, SUZ12, TADA1, TAF12, TAF3, TAF6L, TDP2, TEAD3, TEFM, TFAP4,
TIPRL, TMEM167A, TMEM64, TMT1A, TPM4, TRIM48, TRIT1, TRMT6, TRNP1, TRUB2, TUBD1, TVP23C, TWF1, UBE2C, UBE2Z, UFSP2, UPF3A, USE1, USH1G, USP17L5, VWA1, WARS2, WDR48, WDR83OS, WHAMM,
WRN, XPOT, XTBD1, YIPF5, ZFR, ZMIZ1, ZNF133, ZNF155, ZNF506, ZNF593, ZNF629, ZNF695, ZZZ3
